Organism: Caenorhabditis elegans
Source: WormBase anatomy annotations

Genes expressed here (7):
- nhr-2 (Nuclear hormone receptor family member nhr-2): uncertain, WBPaper00002779
- elt-6 (Transcription factor elt-6): WBPaper00004833
- pes-1 (Forkhead box protein pes-1): WBPaper00001926
- hlh-2 (Helix-loop-helix protein hlh-2): WBPaper00002826
- egl-18 (Putative transcription factor egl-18): WBPaper00004833
- ten-1 (EGF-like domain-containing protein;Teneurin-1;Tox-GHH domain-containing protein): WBPaper00025239
- hcp-3 (Histone H3-like centromeric protein hcp-3): uncertain, WBPaper00005281

Genes expressed here: WBPaper00040986 (25):
madf-10, nfyb-1, ceh-43, myrf-2, dsl-1, cep-1, saeg-2, pbrm-1, sup-37, eef-1A.1, lir-2, sdz-38, lin-26, egl-27, moe-3, dpl-1, ceh-21, nhr-49, R144.3, ceh-41, dhhc-10, gadr-1, C25D7.10, C50F7.5, cdc-5L

Structure: ABpraaapa
embryonic cell
Identifier: WBbt:0005895
Parent terms: is a embryonic cell
